Gene list: NCI-H1581
Species: Homo sapiens
Database: Enrichr library DepMap CRISPR GeneDependency CellLines 2023
Set type: genes whose CRISPR knockout reduces the fitness of a cancer cell line
Resource: https://depmap.org/

Genes (477):
MARCHF5, AP3B1, ZNHIT1, TRIT1, SURF4, CNOT2, TSC22D2, MRPS18B, SPMIP6, TSLIG3B, VPS29, ZNF217, XRCC2, SMAD6, CLK2, LCMT1, AQP7, NSUN4, VPS54, SFTA2, MTERF3, DPH6, UQCC2, UQCRB, GPATCH1,
PNKP, MRPL40, ATP5ME, ATXN7L3, PMVK, UBE2K, TMEM165, EXOC2, NDUFB5, COMMD5, PAXIP1, CWC25, COQ5, FASTKD5, MRPL48, MTRF1L, MRPL19, ISL1, DIDO1, MRPL51, MRPS27, MRPS28, CRYGD, THOC6, PTDSS1,
BCS1L, NDUFAF3, RSPH9, FKBP1A, AARS2, SSBP3, GLMN, CDC42SE1, HIGD2A, DNAJA1, TXNRD1, NDUFA5, SLC25A10, CS, COG4, LST1, SLC25A22, MRPL46, MRPL20, PDSS1, STRIP1, VPS39, ZEB2, UCHL5, PFAS,
COG6, EHMT2, MALSU1, NSMCE1, SSR2, FERMT2, CXXC1, PNISR, COQ2, ZNF658, DPM3, ZBTB39, VPS53, UFM1, HAPLN2, DNM1, EED, MALL, RBSN, XRCC4, EARS2, TNPO1, NDUFS2, STT3A, PIGY,
TMEM242, KRT33A, MFN1, PHIP, NDUFC1, IMPDH2, CDS2, KDM8, NUCB1, DIAPH1, TAF6L, MRPS15, EIF3L, NDUFB8, CHD7, BRI3, DNAJC13, NDUFV2, NABP2, DPY30, WDR4, MAPKAPK5, SLC7A5, AVPR1A, REXO2,
NDUFB11, SREBF1, INTS14, PPP2R2A, NDUFB4, SPNS1, RABIF, GPR137, XYLT2, WARS2, NDUFA6, ANAPC13, PDCD5, NDUFA8, CPAP, DNAAF5, RFC1, REV3L, CPAMD8, UQCC3, KIF14, TRUB2, BCL9, PGM5, C1QBP,
KNTC1, GOLGA8N, PALB2, GOT2, MRPS35, PRAMEF18, GET1, MARCHF6, OR10A4, COA6, MICOS10, PSPC1, SEC62, TFB1M, GUCA2A, CDH10, JMJD6, GFM1, UBE2J2, MRM3, FAF2, P3H4, MRPS25, GRSF1, PRRC2A,
MRPL24, CEP152, NDUFA10, NDUFA1, UQCC1, MTFMT, NFRKB, NOSIP, PTCD1, NDUFS1, NDUFS7, COG7, TAF5L, MANF, NRAS, NUTM2A, ATP5PO, MRPL52, VOPP1, GLRX5, TRAF2, TRIM43, DRAP1, FARS2, SPAG5,
RBM10, NAA35, ORC3, MEAF6, CTNNB1, TBC1D28, PRDX2, NXT1, NFATC2IP, UBE2S, PCNT, COX6B1, NPC1L1, NDE1, AKR1B15, AIFM1, ATP5PF, PTK2, GPI, UMPS, GATAD2A, HNRNPR, CACNB3, CEP85, MRPS31,
UTP14A, CARS2, NASP, FRS2, FZR1, LAMTOR4, EXT2, TAFAZZIN, AHCYL1, VPS16, MRPS18C, TMX2, AMBRA1, RPUSD3, MRPL9, EMC6, VPS45, RAB10, MRPL22, GART, TEDC2, PDCL, CSDE1, TOMM70, LLPH,
EXT1, MRM2, MRPL12, NME2, OR7G2, SUGP2, TACC3, FERMT3, MRPS7, RGP1, VDAC2, SLC35B2, MED24, METTL17, VPS52, PSG5, MRPL58, RHOA, TTC22, MRPS17, HSD17B10, TEDC1, PYURF, GAS1, RNF168,
LENG1, RNF40, ZNF143, ZMYND8, C18ORF21, POLR1G, RAB7A, TPRKB, NDUFV1, DHX30, WASHC2C, STMN1, MTF1, MRPL18, COX11, PIAS1, UQCR10, NUP58, ITGAV, MRPL16, DDX1, LSM12, PTAR1, CAMLG, SRRM2,
POLG, NIPBL, RTTN, MRPL11, NFE2L3, MRPL17, MRPL14, FGFR2, KCNJ4, COASY, BTAF1, OLFML3, HEMK2, COX4I1, POLR3D, GLRX3, MYBL2, ZNF622, COXFA4, BCL2L2, MRPL54, MRPL50, ARHGAP11A, PPA2, OSBPL9,
BRCA2, SCNM1, ASCC3, C9orf78, CTDSP1, COX10, YEATS2, NFYA, EMC4, USP18, TOR2A, HSPA14, ARMC5, GDF1, MTERF4, TUBE1, DDI2, NDUFB2, TUBD1, NDUFB6, SSBP1, MRPL2, SLC25A26, ATL3, PTCH2,
TMSB10, AKIRIN1, GTPBP10, TAF4, CENPP, COX5B, TEFM, NOA1, UNC50, VEZT, DOLK, ACAD9, GPAT2, YAP1, CHTF8, NDUFA2, MGAT1, RPUSD4, PRPF39, COX6C, TRNAU1AP, CEPT1, CDK6, TRIM9, RGPD4,
EXTL3, IDH3A, PDZK1, GOLGA6B, RBM18, MRPL1, ARHGAP27, LARS2, MIOS, RPRD2, MIMS1, ADAT2, GTF3C6, RAB1A, KRTAP4-9, MED7, VKORC1L1, TCF7L2, PRORP, SLC38A2, RER1, DARS2, GADD45GIP1, CEP131, NSMCE2,
MRPL23, ADAT3, SUPT20H, PSMG1, USE1, CCDC47, RHOC, POC1A, EMC1, CABIN1, VTI1B, UFC1, MAP3K11, PARS2, CEP55, MEN1, COA3, SLC30A9, MRPS6, MAN1A2, RARS2, FAM25A, BRPF1, ENPP7, TUFM,
CTDNEP1, CHTOP, DDX28, EIF4E2, ATP1B3, CYC1, DNLZ, LTF, COX18, RASA4, POGZ, NDUFA13, RNF103, MRPS9, METTL1, TULP2, MXRA7, UQCRQ, TWNK, H3-4, DICER1, NR2C2AP, ELMO2, TYRO3, UBE2G2,
MRPS26, KMT2A, TADA3, SMIM3, PLEKHM1, LENG8, MRPL15, SLC3A2, COA7, OR10H1, ELF2, STARD7, MRPL3, ADAMTSL4, DYRK1A, ENSA, ATP5MG, GON4L, LDB1, MBTPS2, LRRC37A3, ACSL3, MAP1LC3B, QRSL1, MRPL47,
UBE2V1, HARS2
